CTCF (CCCTC-binding factor) (part 8 of 18)
Homo sapiens, GTRD 20.06

Method: at least one ChIP-seq meta-cluster of the factor in the promoter, -1000 to +100 bp from the transcription start site

Bound genes, continued:
ENSG00000251131, ENSG00000251135, ENSG00000251137, ENSG00000251148, ENSG00000251151, ENSG00000251159, ENSG00000251161, ENSG00000251162, ENSG00000251164, ENSG00000251171, ENSG00000251182, ENSG00000251184, ENSG00000251186, ENSG00000251187, ENSG00000251188, ENSG00000251195, ENSG00000251196, ENSG00000251204, ENSG00000251209, ENSG00000251234, ENSG00000251235, ENSG00000251249, ENSG00000251250, ENSG00000251253, ENSG00000251254,
ENSG00000251261, ENSG00000251271, ENSG00000251273, ENSG00000251276, ENSG00000251279, ENSG00000251284, ENSG00000251288, ENSG00000251296, ENSG00000251298, ENSG00000251301, ENSG00000251304, ENSG00000251308, ENSG00000251309, ENSG00000251311, ENSG00000251317, ENSG00000251322, ENSG00000251325, ENSG00000251326, ENSG00000251333, ENSG00000251342, ENSG00000251345, ENSG00000251348, ENSG00000251357, ENSG00000251361, ENSG00000251366,
ENSG00000251368, ENSG00000251373, ENSG00000251396, ENSG00000251405, ENSG00000251431, ENSG00000251435, ENSG00000251439, ENSG00000251440, ENSG00000251445, ENSG00000251450, ENSG00000251453, ENSG00000251458, ENSG00000251461, ENSG00000251467, ENSG00000251477, ENSG00000251483, ENSG00000251492, ENSG00000251504, ENSG00000251508, ENSG00000251513, ENSG00000251516, ENSG00000251521, ENSG00000251526, ENSG00000251529, ENSG00000251535,
ENSG00000251537, ENSG00000251539, ENSG00000251548, ENSG00000251550, ENSG00000251553, ENSG00000251569, ENSG00000251571, ENSG00000251572, ENSG00000251583, ENSG00000251584, ENSG00000251585, ENSG00000251587, ENSG00000251588, ENSG00000251591, ENSG00000251593, ENSG00000251604, ENSG00000251605, ENSG00000251614, ENSG00000251636, ENSG00000251644, ENSG00000251661, ENSG00000251670, ENSG00000251675, ENSG00000251680, ENSG00000251715,
ENSG00000251744, ENSG00000251775, ENSG00000251822, ENSG00000251838, ENSG00000251844, ENSG00000251940, ENSG00000251974, ENSG00000251999, ENSG00000252011, ENSG00000252045, ENSG00000252136, ENSG00000252139, ENSG00000252190, ENSG00000252200, ENSG00000252211, ENSG00000252230, ENSG00000252238, ENSG00000252249, ENSG00000252284, ENSG00000252296, ENSG00000252337, ENSG00000252408, ENSG00000252409, ENSG00000252410, ENSG00000252425,
ENSG00000252461, ENSG00000252569, ENSG00000252574, ENSG00000252690, ENSG00000252719, ENSG00000252762, ENSG00000252787, ENSG00000252804, ENSG00000252824, ENSG00000252839, ENSG00000252850, ENSG00000252870, ENSG00000252888, ENSG00000252989, ENSG00000253013, ENSG00000253047, ENSG00000253049, ENSG00000253067, ENSG00000253086, ENSG00000253100, ENSG00000253102, ENSG00000253105, ENSG00000253111, ENSG00000253114, ENSG00000253118,
ENSG00000253120, ENSG00000253124, ENSG00000253125, ENSG00000253126, ENSG00000253133, ENSG00000253144, ENSG00000253172, ENSG00000253173, ENSG00000253180, ENSG00000253181, ENSG00000253182, ENSG00000253186, ENSG00000253195, ENSG00000253198, ENSG00000253204, ENSG00000253218, ENSG00000253224, ENSG00000253225, ENSG00000253226, ENSG00000253227, ENSG00000253228, ENSG00000253232, ENSG00000253233, ENSG00000253234, ENSG00000253236,
ENSG00000253237, ENSG00000253242, ENSG00000253244, ENSG00000253257, ENSG00000253258, ENSG00000253264, ENSG00000253266, ENSG00000253269, ENSG00000253271, ENSG00000253273, ENSG00000253288, ENSG00000253290, ENSG00000253318, ENSG00000253320, ENSG00000253326, ENSG00000253329, ENSG00000253330, ENSG00000253335, ENSG00000253338, ENSG00000253346, ENSG00000253348, ENSG00000253355, ENSG00000253362, ENSG00000253364, ENSG00000253370,
ENSG00000253374, ENSG00000253379, ENSG00000253380, ENSG00000253383, ENSG00000253384, ENSG00000253385, ENSG00000253390, ENSG00000253391, ENSG00000253395, ENSG00000253396, ENSG00000253410, ENSG00000253413, ENSG00000253415, ENSG00000253421, ENSG00000253428, ENSG00000253434, ENSG00000253438, ENSG00000253445, ENSG00000253454, ENSG00000253455, ENSG00000253456, ENSG00000253468, ENSG00000253477, ENSG00000253480, ENSG00000253481,
ENSG00000253483, ENSG00000253493, ENSG00000253496, ENSG00000253512, ENSG00000253520, ENSG00000253528, ENSG00000253535, ENSG00000253536, ENSG00000253541, ENSG00000253543, ENSG00000253546, ENSG00000253549, ENSG00000253552, ENSG00000253553, ENSG00000253555, ENSG00000253560, ENSG00000253563, ENSG00000253567, ENSG00000253568, ENSG00000253569, ENSG00000253570, ENSG00000253577, ENSG00000253582, ENSG00000253590, ENSG00000253603,
ENSG00000253605, ENSG00000253610, ENSG00000253617, ENSG00000253618, ENSG00000253623, ENSG00000253630, ENSG00000253631, ENSG00000253633, ENSG00000253639, ENSG00000253653, ENSG00000253654, ENSG00000253655, ENSG00000253660, ENSG00000253666, ENSG00000253667, ENSG00000253669, ENSG00000253676, ENSG00000253677, ENSG00000253688, ENSG00000253691, ENSG00000253695, ENSG00000253698, ENSG00000253702, ENSG00000253711, ENSG00000253712,
ENSG00000253720, ENSG00000253723, ENSG00000253755, ENSG00000253760, ENSG00000253771, ENSG00000253772, ENSG00000253778, ENSG00000253779, ENSG00000253784, ENSG00000253785, ENSG00000253794, ENSG00000253798, ENSG00000253799, ENSG00000253800, ENSG00000253801, ENSG00000253808, ENSG00000253817, ENSG00000253819, ENSG00000253820, ENSG00000253821, ENSG00000253822, ENSG00000253823, ENSG00000253832, ENSG00000253834, ENSG00000253840,
ENSG00000253841, ENSG00000253852, ENSG00000253853, ENSG00000253858, ENSG00000253865, ENSG00000253866, ENSG00000253869, ENSG00000253874, ENSG00000253875, ENSG00000253879, ENSG00000253882, ENSG00000253884, ENSG00000253885, ENSG00000253887, ENSG00000253889, ENSG00000253893, ENSG00000253894, ENSG00000253897, ENSG00000253899, ENSG00000253908, ENSG00000253912, ENSG00000253913, ENSG00000253915, ENSG00000253917, ENSG00000253919,
ENSG00000253920, ENSG00000253921, ENSG00000253923, ENSG00000253924, ENSG00000253929, ENSG00000253930, ENSG00000253940, ENSG00000253945, ENSG00000253952, ENSG00000253954, ENSG00000253959, ENSG00000253963, ENSG00000253964, ENSG00000253966, ENSG00000253968, ENSG00000253971, ENSG00000253975, ENSG00000253981, ENSG00000253997, ENSG00000254002, ENSG00000254010, ENSG00000254013, ENSG00000254014, ENSG00000254023, ENSG00000254027,
ENSG00000254037, ENSG00000254042, ENSG00000254045, ENSG00000254051, ENSG00000254054, ENSG00000254061, ENSG00000254063, ENSG00000254064, ENSG00000254066, ENSG00000254067, ENSG00000254070, ENSG00000254080, ENSG00000254086, ENSG00000254088, ENSG00000254091, ENSG00000254099, ENSG00000254100, ENSG00000254103, ENSG00000254104, ENSG00000254105, ENSG00000254106, ENSG00000254111, ENSG00000254112, ENSG00000254114, ENSG00000254119,
ENSG00000254127, ENSG00000254131, ENSG00000254134, ENSG00000254140, ENSG00000254145, ENSG00000254151, ENSG00000254163, ENSG00000254173, ENSG00000254178, ENSG00000254181, ENSG00000254182, ENSG00000254185, ENSG00000254186, ENSG00000254190, ENSG00000254192, ENSG00000254193, ENSG00000254198, ENSG00000254212, ENSG00000254215, ENSG00000254216, ENSG00000254223, ENSG00000254225, ENSG00000254233, ENSG00000254240, ENSG00000254244,
ENSG00000254246, ENSG00000254247, ENSG00000254255, ENSG00000254265, ENSG00000254270, ENSG00000254271, ENSG00000254273, ENSG00000254274, ENSG00000254275, ENSG00000254279, ENSG00000254283, ENSG00000254286, ENSG00000254294, ENSG00000254297, ENSG00000254305, ENSG00000254308, ENSG00000254310, ENSG00000254314, ENSG00000254320, ENSG00000254331, ENSG00000254332, ENSG00000254333, ENSG00000254336, ENSG00000254348, ENSG00000254352,
ENSG00000254363, ENSG00000254367, ENSG00000254387, ENSG00000254388, ENSG00000254396, ENSG00000254406, ENSG00000254417, ENSG00000254424, ENSG00000254427, ENSG00000254433, ENSG00000254441, ENSG00000254450, ENSG00000254453, ENSG00000254455, ENSG00000254456, ENSG00000254457, ENSG00000254465, ENSG00000254467, ENSG00000254479, ENSG00000254481, ENSG00000254483, ENSG00000254487, ENSG00000254489, ENSG00000254496, ENSG00000254497,
ENSG00000254500, ENSG00000254502, ENSG00000254512, ENSG00000254518, ENSG00000254522, ENSG00000254527, ENSG00000254536, ENSG00000254537, ENSG00000254547, ENSG00000254552, ENSG00000254553, ENSG00000254554, ENSG00000254557, ENSG00000254562, ENSG00000254564, ENSG00000254569, ENSG00000254572, ENSG00000254583, ENSG00000254584, ENSG00000254590, ENSG00000254591, ENSG00000254593, ENSG00000254594, ENSG00000254596, ENSG00000254601,
ENSG00000254607, ENSG00000254610, ENSG00000254616, ENSG00000254618, ENSG00000254621, ENSG00000254633, ENSG00000254635, ENSG00000254644, ENSG00000254668, ENSG00000254670, ENSG00000254673, ENSG00000254677, ENSG00000254678, ENSG00000254680, ENSG00000254687, ENSG00000254692, ENSG00000254699, ENSG00000254706, ENSG00000254708, ENSG00000254712, ENSG00000254719, ENSG00000254722, ENSG00000254725, ENSG00000254727, ENSG00000254730,
ENSG00000254732, ENSG00000254733, ENSG00000254749, ENSG00000254755, ENSG00000254758, ENSG00000254760, ENSG00000254762, ENSG00000254765, ENSG00000254767, ENSG00000254771, ENSG00000254774, ENSG00000254779, ENSG00000254780, ENSG00000254786, ENSG00000254789, ENSG00000254791, ENSG00000254792, ENSG00000254798, ENSG00000254799, ENSG00000254811, ENSG00000254812, ENSG00000254816, ENSG00000254819, ENSG00000254824, ENSG00000254829,
ENSG00000254835, ENSG00000254842, ENSG00000254843, ENSG00000254850, ENSG00000254853, ENSG00000254854, ENSG00000254855, ENSG00000254860, ENSG00000254871, ENSG00000254879, ENSG00000254883, ENSG00000254884, ENSG00000254887, ENSG00000254893, ENSG00000254894, ENSG00000254897, ENSG00000254902, ENSG00000254906, ENSG00000254917, ENSG00000254929, ENSG00000254935, ENSG00000254938, ENSG00000254943, ENSG00000254944, ENSG00000254949,
ENSG00000254953, ENSG00000254957, ENSG00000254966, ENSG00000254973, ENSG00000254974, ENSG00000254976, ENSG00000254979, ENSG00000254984, ENSG00000254985, ENSG00000254987, ENSG00000254988, ENSG00000254992, ENSG00000255001, ENSG00000255003, ENSG00000255007, ENSG00000255010, ENSG00000255014, ENSG00000255016, ENSG00000255022, ENSG00000255027, ENSG00000255033, ENSG00000255039, ENSG00000255045, ENSG00000255050, ENSG00000255051,
ENSG00000255052, ENSG00000255054, ENSG00000255059, ENSG00000255063, ENSG00000255073, ENSG00000255074, ENSG00000255085, ENSG00000255088, ENSG00000255093, ENSG00000255104, ENSG00000255105, ENSG00000255109, ENSG00000255110, ENSG00000255111, ENSG00000255115, ENSG00000255121, ENSG00000255122, ENSG00000255123, ENSG00000255136, ENSG00000255138, ENSG00000255139, ENSG00000255141, ENSG00000255144, ENSG00000255145, ENSG00000255146,
ENSG00000255147, ENSG00000255149, ENSG00000255159, ENSG00000255161, ENSG00000255162, ENSG00000255163, ENSG00000255166, ENSG00000255169, ENSG00000255174, ENSG00000255182, ENSG00000255187, ENSG00000255188, ENSG00000255193, ENSG00000255198, ENSG00000255200, ENSG00000255207, ENSG00000255222, ENSG00000255226, ENSG00000255231, ENSG00000255232, ENSG00000255234, ENSG00000255236, ENSG00000255239, ENSG00000255253, ENSG00000255254,
ENSG00000255265, ENSG00000255267, ENSG00000255270, ENSG00000255276, ENSG00000255286, ENSG00000255288, ENSG00000255292, ENSG00000255294, ENSG00000255296, ENSG00000255299, ENSG00000255300, ENSG00000255309, ENSG00000255311, ENSG00000255315, ENSG00000255318, ENSG00000255326, ENSG00000255329, ENSG00000255330, ENSG00000255331, ENSG00000255339, ENSG00000255356, ENSG00000255361, ENSG00000255364, ENSG00000255368, ENSG00000255369,
ENSG00000255370, ENSG00000255371, ENSG00000255377, ENSG00000255379, ENSG00000255396, ENSG00000255400, ENSG00000255401, ENSG00000255403, ENSG00000255409, ENSG00000255422, ENSG00000255427, ENSG00000255432, ENSG00000255439, ENSG00000255441, ENSG00000255442, ENSG00000255443, ENSG00000255457, ENSG00000255465, ENSG00000255469, ENSG00000255485, ENSG00000255489, ENSG00000255497, ENSG00000255502, ENSG00000255507, ENSG00000255508,
ENSG00000255513, ENSG00000255515, ENSG00000255517, ENSG00000255518, ENSG00000255519, ENSG00000255522, ENSG00000255533, ENSG00000255535, ENSG00000255539, ENSG00000255541, ENSG00000255546, ENSG00000255547, ENSG00000255550, ENSG00000255551, ENSG00000255552, ENSG00000255560, ENSG00000255563, ENSG00000255568, ENSG00000255575, ENSG00000255581, ENSG00000255585, ENSG00000255595, ENSG00000255606, ENSG00000255627, ENSG00000255639,
ENSG00000255642, ENSG00000255663, ENSG00000255664, ENSG00000255666, ENSG00000255669, ENSG00000255672, ENSG00000255679, ENSG00000255700, ENSG00000255703, ENSG00000255704, ENSG00000255710, ENSG00000255725, ENSG00000255727, ENSG00000255730, ENSG00000255734, ENSG00000255749, ENSG00000255776, ENSG00000255786, ENSG00000255790, ENSG00000255819, ENSG00000255823, ENSG00000255830, ENSG00000255835, ENSG00000255838, ENSG00000255864,
ENSG00000255872, ENSG00000255875, ENSG00000255883, ENSG00000255885, ENSG00000255900, ENSG00000255909, ENSG00000255910, ENSG00000255916, ENSG00000255921, ENSG00000255933, ENSG00000255947, ENSG00000255949, ENSG00000255951, ENSG00000255958, ENSG00000255966, ENSG00000255968, ENSG00000255972, ENSG00000255977, ENSG00000255983, ENSG00000255992, ENSG00000255995, ENSG00000256004, ENSG00000256007, ENSG00000256028, ENSG00000256030,
ENSG00000256035, ENSG00000256044, ENSG00000256056, ENSG00000256073, ENSG00000256077, ENSG00000256081, ENSG00000256083, ENSG00000256098, ENSG00000256100, ENSG00000256103, ENSG00000256108, ENSG00000256125, ENSG00000256128, ENSG00000256134, ENSG00000256148, ENSG00000256151, ENSG00000256155, ENSG00000256159, ENSG00000256164, ENSG00000256167, ENSG00000256171, ENSG00000256176, ENSG00000256181, ENSG00000256196, ENSG00000256206,
ENSG00000256209, ENSG00000256211, ENSG00000256221, ENSG00000256222, ENSG00000256237, ENSG00000256248, ENSG00000256262, ENSG00000256263, ENSG00000256271, ENSG00000256276, ENSG00000256282, ENSG00000256283, ENSG00000256292, ENSG00000256310, ENSG00000256311, ENSG00000256343, ENSG00000256346, ENSG00000256349, ENSG00000256350, ENSG00000256351, ENSG00000256353, ENSG00000256356, ENSG00000256361, ENSG00000256371, ENSG00000256372,
ENSG00000256377, ENSG00000256378, ENSG00000256379, ENSG00000256385, ENSG00000256407, ENSG00000256420, ENSG00000256424, ENSG00000256448, ENSG00000256450, ENSG00000256464, ENSG00000256465, ENSG00000256494, ENSG00000256500, ENSG00000256514, ENSG00000256518, ENSG00000256540, ENSG00000256552, ENSG00000256557, ENSG00000256566, ENSG00000256582, ENSG00000256591, ENSG00000256594, ENSG00000256615, ENSG00000256618, ENSG00000256627,
ENSG00000256630, ENSG00000256632, ENSG00000256633, ENSG00000256637, ENSG00000256643, ENSG00000256646, ENSG00000256650, ENSG00000256661, ENSG00000256663, ENSG00000256667, ENSG00000256672, ENSG00000256678, ENSG00000256681, ENSG00000256704, ENSG00000256708, ENSG00000256709, ENSG00000256717, ENSG00000256720, ENSG00000256721, ENSG00000256725, ENSG00000256742, ENSG00000256748, ENSG00000256763, ENSG00000256769, ENSG00000256774,
ENSG00000256779, ENSG00000256790, ENSG00000256799, ENSG00000256803, ENSG00000256804, ENSG00000256817, ENSG00000256825, ENSG00000256826, ENSG00000256827, ENSG00000256837, ENSG00000256843, ENSG00000256851, ENSG00000256861, ENSG00000256898, ENSG00000256902, ENSG00000256904, ENSG00000256906, ENSG00000256913, ENSG00000256917, ENSG00000256925, ENSG00000256927, ENSG00000256937, ENSG00000256943, ENSG00000256948, ENSG00000256950,
ENSG00000256951, ENSG00000256963, ENSG00000256966, ENSG00000256969, ENSG00000256972, ENSG00000256975, ENSG00000256982, ENSG00000256984, ENSG00000256994, ENSG00000257021, ENSG00000257037, ENSG00000257048, ENSG00000257052, ENSG00000257060, ENSG00000257062, ENSG00000257065, ENSG00000257074, ENSG00000257078, ENSG00000257087, ENSG00000257097, ENSG00000257113, ENSG00000257119, ENSG00000257125, ENSG00000257126, ENSG00000257129,
ENSG00000257135, ENSG00000257137, ENSG00000257139, ENSG00000257155, ENSG00000257164, ENSG00000257179, ENSG00000257191, ENSG00000257193, ENSG00000257195, ENSG00000257198, ENSG00000257221, ENSG00000257225, ENSG00000257228, ENSG00000257237, ENSG00000257246, ENSG00000257252, ENSG00000257254, ENSG00000257271, ENSG00000257275, ENSG00000257288, ENSG00000257289, ENSG00000257296, ENSG00000257302, ENSG00000257303, ENSG00000257319,
ENSG00000257327, ENSG00000257331, ENSG00000257341, ENSG00000257345, ENSG00000257355, ENSG00000257360, ENSG00000257379, ENSG00000257384, ENSG00000257389, ENSG00000257390, ENSG00000257404, ENSG00000257405, ENSG00000257407, ENSG00000257411, ENSG00000257414, ENSG00000257433, ENSG00000257464, ENSG00000257465, ENSG00000257476, ENSG00000257477, ENSG00000257488, ENSG00000257489, ENSG00000257497, ENSG00000257503, ENSG00000257507,
ENSG00000257512, ENSG00000257513, ENSG00000257514, ENSG00000257520, ENSG00000257526, ENSG00000257531, ENSG00000257545, ENSG00000257564, ENSG00000257569, ENSG00000257570, ENSG00000257580, ENSG00000257582, ENSG00000257599, ENSG00000257611, ENSG00000257622, ENSG00000257624, ENSG00000257635, ENSG00000257643, ENSG00000257645, ENSG00000257648, ENSG00000257649, ENSG00000257657, ENSG00000257658, ENSG00000257664, ENSG00000257666,
ENSG00000257668, ENSG00000257681, ENSG00000257683, ENSG00000257687, ENSG00000257718, ENSG00000257723, ENSG00000257730, ENSG00000257767, ENSG00000257773, ENSG00000257777, ENSG00000257800, ENSG00000257802, ENSG00000257803, ENSG00000257808, ENSG00000257818, ENSG00000257820, ENSG00000257823, ENSG00000257830, ENSG00000257839, ENSG00000257844, ENSG00000257865, ENSG00000257878, ENSG00000257883, ENSG00000257885, ENSG00000257894,
ENSG00000257896, ENSG00000257905, ENSG00000257906, ENSG00000257912, ENSG00000257915, ENSG00000257920, ENSG00000257921, ENSG00000257935, ENSG00000257951, ENSG00000257953, ENSG00000257954, ENSG00000257956, ENSG00000257976, ENSG00000257985, ENSG00000257986, ENSG00000257989, ENSG00000257998, ENSG00000258010, ENSG00000258011, ENSG00000258012, ENSG00000258016, ENSG00000258017, ENSG00000258018, ENSG00000258026, ENSG00000258033,
ENSG00000258036, ENSG00000258044, ENSG00000258048, ENSG00000258051, ENSG00000258071, ENSG00000258072, ENSG00000258073, ENSG00000258074, ENSG00000258077, ENSG00000258082, ENSG00000258086, ENSG00000258090, ENSG00000258091, ENSG00000258101, ENSG00000258111, ENSG00000258114, ENSG00000258120, ENSG00000258125, ENSG00000258128, ENSG00000258130, ENSG00000258154, ENSG00000258159, ENSG00000258168, ENSG00000258173, ENSG00000258175,
ENSG00000258186, ENSG00000258197, ENSG00000258202, ENSG00000258205, ENSG00000258212, ENSG00000258215, ENSG00000258224, ENSG00000258225, ENSG00000258230, ENSG00000258244, ENSG00000258251, ENSG00000258253, ENSG00000258256, ENSG00000258271, ENSG00000258282, ENSG00000258284, ENSG00000258285, ENSG00000258288, ENSG00000258290, ENSG00000258300, ENSG00000258301, ENSG00000258304, ENSG00000258311, ENSG00000258316, ENSG00000258325,
ENSG00000258332, ENSG00000258352, ENSG00000258357, ENSG00000258358, ENSG00000258373, ENSG00000258376, ENSG00000258380, ENSG00000258384, ENSG00000258392, ENSG00000258399, ENSG00000258401, ENSG00000258402, ENSG00000258404, ENSG00000258406, ENSG00000258411, ENSG00000258415, ENSG00000258421, ENSG00000258425, ENSG00000258440, ENSG00000258446, ENSG00000258452, ENSG00000258457, ENSG00000258461, ENSG00000258462, ENSG00000258463,
ENSG00000258465, ENSG00000258466, ENSG00000258467, ENSG00000258469, ENSG00000258474, ENSG00000258476, ENSG00000258482, ENSG00000258485, ENSG00000258487, ENSG00000258491, ENSG00000258493, ENSG00000258500, ENSG00000258503, ENSG00000258504, ENSG00000258507, ENSG00000258519, ENSG00000258524, ENSG00000258527, ENSG00000258529, ENSG00000258531, ENSG00000258536, ENSG00000258538, ENSG00000258539, ENSG00000258541, ENSG00000258542,
ENSG00000258549, ENSG00000258560, ENSG00000258563, ENSG00000258568, ENSG00000258569, ENSG00000258570, ENSG00000258577, ENSG00000258581, ENSG00000258582, ENSG00000258590, ENSG00000258591, ENSG00000258592, ENSG00000258595, ENSG00000258599, ENSG00000258605, ENSG00000258608, ENSG00000258611, ENSG00000258615, ENSG00000258620, ENSG00000258623, ENSG00000258624, ENSG00000258627, ENSG00000258628, ENSG00000258629, ENSG00000258633,
ENSG00000258636, ENSG00000258645, ENSG00000258647, ENSG00000258648, ENSG00000258653, ENSG00000258655, ENSG00000258657, ENSG00000258658, ENSG00000258665, ENSG00000258666, ENSG00000258668, ENSG00000258674, ENSG00000258675, ENSG00000258677, ENSG00000258679, ENSG00000258680, ENSG00000258685, ENSG00000258689, ENSG00000258690, ENSG00000258691, ENSG00000258692, ENSG00000258694, ENSG00000258704, ENSG00000258711, ENSG00000258718,
ENSG00000258726, ENSG00000258728, ENSG00000258732, ENSG00000258734, ENSG00000258737, ENSG00000258740, ENSG00000258741, ENSG00000258743, ENSG00000258746, ENSG00000258748, ENSG00000258752, ENSG00000258754, ENSG00000258759, ENSG00000258764, ENSG00000258765, ENSG00000258769, ENSG00000258773, ENSG00000258774, ENSG00000258776, ENSG00000258777, ENSG00000258778, ENSG00000258782, ENSG00000258785, ENSG00000258788, ENSG00000258790,
ENSG00000258793, ENSG00000258805, ENSG00000258810, ENSG00000258813, ENSG00000258816, ENSG00000258825, ENSG00000258826, ENSG00000258830, ENSG00000258851, ENSG00000258856, ENSG00000258859, ENSG00000258863, ENSG00000258870, ENSG00000258881, ENSG00000258886, ENSG00000258887, ENSG00000258894, ENSG00000258895, ENSG00000258897, ENSG00000258901, ENSG00000258917, ENSG00000258924, ENSG00000258925, ENSG00000258934, ENSG00000258941,
ENSG00000258944, ENSG00000258948, ENSG00000258952, ENSG00000258955, ENSG00000258956, ENSG00000258957, ENSG00000258959, ENSG00000258960, ENSG00000258963, ENSG00000258964, ENSG00000258965, ENSG00000258967, ENSG00000258968, ENSG00000258970, ENSG00000258971, ENSG00000258973, ENSG00000258982, ENSG00000258983, ENSG00000258989, ENSG00000258993, ENSG00000258996, ENSG00000258998, ENSG00000258999, ENSG00000259003, ENSG00000259010,
ENSG00000259019, ENSG00000259020, ENSG00000259021, ENSG00000259023, ENSG00000259031, ENSG00000259032, ENSG00000259033, ENSG00000259045, ENSG00000259050, ENSG00000259051, ENSG00000259053, ENSG00000259054, ENSG00000259059, ENSG00000259060, ENSG00000259066, ENSG00000259068, ENSG00000259074, ENSG00000259079, ENSG00000259080, ENSG00000259084, ENSG00000259086, ENSG00000259088, ENSG00000259094, ENSG00000259096, ENSG00000259098,
ENSG00000259099, ENSG00000259108, ENSG00000259109, ENSG00000259115, ENSG00000259117, ENSG00000259121, ENSG00000259122, ENSG00000259130, ENSG00000259132, ENSG00000259137, ENSG00000259142, ENSG00000259144, ENSG00000259148, ENSG00000259155, ENSG00000259157, ENSG00000259160, ENSG00000259161, ENSG00000259162, ENSG00000259164, ENSG00000259167, ENSG00000259171, ENSG00000259192, ENSG00000259195, ENSG00000259196, ENSG00000259201,
ENSG00000259205, ENSG00000259208, ENSG00000259215, ENSG00000259217, ENSG00000259228, ENSG00000259232, ENSG00000259235, ENSG00000259236, ENSG00000259238, ENSG00000259242, ENSG00000259246, ENSG00000259251, ENSG00000259257, ENSG00000259258, ENSG00000259265, ENSG00000259269, ENSG00000259270, ENSG00000259273, ENSG00000259275, ENSG00000259279, ENSG00000259280, ENSG00000259285, ENSG00000259286, ENSG00000259288, ENSG00000259296,
ENSG00000259300, ENSG00000259301, ENSG00000259308, ENSG00000259316, ENSG00000259318, ENSG00000259319, ENSG00000259320, ENSG00000259322, ENSG00000259337, ENSG00000259338, ENSG00000259339, ENSG00000259340, ENSG00000259341, ENSG00000259342, ENSG00000259346, ENSG00000259347, ENSG00000259348, ENSG00000259349, ENSG00000259353, ENSG00000259354, ENSG00000259357, ENSG00000259358, ENSG00000259363, ENSG00000259367, ENSG00000259370,
ENSG00000259371, ENSG00000259372, ENSG00000259374, ENSG00000259375, ENSG00000259378, ENSG00000259380, ENSG00000259389, ENSG00000259404, ENSG00000259409, ENSG00000259413, ENSG00000259416, ENSG00000259418, ENSG00000259424, ENSG00000259425, ENSG00000259433, ENSG00000259434, ENSG00000259440, ENSG00000259441, ENSG00000259450, ENSG00000259452, ENSG00000259457, ENSG00000259459, ENSG00000259461, ENSG00000259464, ENSG00000259466,
ENSG00000259467, ENSG00000259474, ENSG00000259475, ENSG00000259477, ENSG00000259489, ENSG00000259490, ENSG00000259493, ENSG00000259496, ENSG00000259498, ENSG00000259513, ENSG00000259515, ENSG00000259521, ENSG00000259522, ENSG00000259529, ENSG00000259531, ENSG00000259532, ENSG00000259533, ENSG00000259545, ENSG00000259546, ENSG00000259555, ENSG00000259556, ENSG00000259557, ENSG00000259558, ENSG00000259560, ENSG00000259564,
ENSG00000259569, ENSG00000259570, ENSG00000259572, ENSG00000259577, ENSG00000259579, ENSG00000259580, ENSG00000259581, ENSG00000259585, ENSG00000259589, ENSG00000259592, ENSG00000259593, ENSG00000259595, ENSG00000259602, ENSG00000259603, ENSG00000259609, ENSG00000259615, ENSG00000259619, ENSG00000259621, ENSG00000259630, ENSG00000259635, ENSG00000259637, ENSG00000259641, ENSG00000259642, ENSG00000259650, ENSG00000259652,
ENSG00000259655, ENSG00000259657, ENSG00000259661, ENSG00000259664, ENSG00000259669, ENSG00000259670, ENSG00000259675, ENSG00000259676, ENSG00000259677, ENSG00000259678, ENSG00000259685, ENSG00000259687, ENSG00000259692, ENSG00000259699, ENSG00000259700, ENSG00000259703, ENSG00000259707, ENSG00000259709, ENSG00000259712, ENSG00000259717, ENSG00000259720, ENSG00000259722, ENSG00000259723, ENSG00000259725, ENSG00000259734,
ENSG00000259738, ENSG00000259746, ENSG00000259747, ENSG00000259750, ENSG00000259752, ENSG00000259753, ENSG00000259755, ENSG00000259763, ENSG00000259774, ENSG00000259775, ENSG00000259781, ENSG00000259784, ENSG00000259786, ENSG00000259788, ENSG00000259799, ENSG00000259826, ENSG00000259827, ENSG00000259832, ENSG00000259838, ENSG00000259839, ENSG00000259843, ENSG00000259848, ENSG00000259856, ENSG00000259863, ENSG00000259864,
ENSG00000259867, ENSG00000259869, ENSG00000259897, ENSG00000259898, ENSG00000259900, ENSG00000259905, ENSG00000259910, ENSG00000259917, ENSG00000259918, ENSG00000259923, ENSG00000259924, ENSG00000259925, ENSG00000259929, ENSG00000259931, ENSG00000259943, ENSG00000259953, ENSG00000259957, ENSG00000259983, ENSG00000259984, ENSG00000259987, ENSG00000259992, ENSG00000259996, ENSG00000260000, ENSG00000260005, ENSG00000260007,
ENSG00000260012, ENSG00000260018, ENSG00000260031, ENSG00000260037, ENSG00000260051, ENSG00000260057, ENSG00000260068, ENSG00000260081, ENSG00000260092, ENSG00000260093, ENSG00000260101, ENSG00000260103, ENSG00000260104, ENSG00000260109, ENSG00000260112, ENSG00000260123, ENSG00000260131, ENSG00000260148, ENSG00000260152, ENSG00000260156, ENSG00000260157, ENSG00000260159, ENSG00000260165, ENSG00000260170, ENSG00000260173
